GO term: positive regulation of sphingomyelin catabolic process
Species: Rattus norvegicus
Database: Gene Ontology annotations
Description: Any process that activates or increases the frequency, rate or extent of sphingomyelin catabolic process.
Identifier: GO:2000755
Synonyms: positive regulation of sphingomyelin breakdown; positive regulation of sphingomyelin catabolism; positive regulation of sphingomyelin degradation
Parent terms: is a positive regulation of phospholipid catabolic process; is a regulation of sphingomyelin catabolic process
Regulates: positively regulates sphingomyelin catabolic process
Aspect: biological process
Evidence codes: ISO sequence orthology; ISS sequence or structural similarity

Genes annotated directly (2):
- Enpp7 (ectonucleotide pyrophosphatase/phosphodiesterase 7): involved in, ISS; ISO
- Prkcd (protein kinase C, delta): involved in, ISO
